# pantothenate transmembrane transporter activity

Organism: Homo sapiens
Source: Gene Ontology annotations
Aspect: molecular function
Evidence codes: IDA direct assay; IEA electronic annotation; IMP mutant phenotype

Enables the directed movement of pantothenate across a membrane. Pantothenate is the anion of pantothenic acid, the amide of beta-alanine and pantoic acid; it is a B complex vitamin that is a constituent of coenzyme A and is distributed ubiquitously in foods.

Genes annotated directly (1):
- SLC5A6 (solute carrier family 5 member 6): enables, IDA PMID:10329687; IMP (has target start location external side of plasma membrane; has target end location cytoplasmic side of plasma membrane; part of transport across blood-brain barrier) PMID:25809983; IMP PMID:25809983; IEA

Identifier: GO:0015233
Synonyms: vitamin B5 transmembrane transporter activity
Parent terms: is a monocarboxylic acid transmembrane transporter activity; is a modified amino acid transmembrane transporter activity; is a vitamin transmembrane transporter activity
